# APLF

Organism: Homo sapiens
Source: miEAA, NPInter mature

microRNAs (5):
- hsa-miR-877-3p
- hsa-miR-9-3p
- hsa-miR-1236-3p
- hsa-miR-4329
- hsa-miR-4324
